# Various types of N-glycan biosynthesis

Organism: Saccharomyces cerevisiae
Source: YeastEnrichr library KEGG 2019
Set type: genes taking part in a curated pathway

Genes (30):
- ALG1 (chitobiosyldiphosphodolichol beta-1,4 mannosyltransferase)
- ALG11 (alpha-1,2-mannosyltransferase ALG11)
- ALG12 (dolichyl-P-Man:Man(7)GlcNAc(2)-PP-dolichol alpha-1,6-mannosyltransferase)
- ALG13 (N-acetylglucosaminyldiphosphodolichol N-acetylglucosaminyltransferase catalytic subunit ALG13)
- ALG14 (N-acetylglucosaminyldiphosphodolichol N-acetylglucosaminyltransferase anchoring subunit ALG14)
- ALG2 (GDP-Man:Man(1)GlcNAc(2)-PP-dolichol alpha-1,3-mannosyltransferase)
- ALG3 (dolichyl-P-Man:Man(5)GlcNAc(2)-PP-dolichol alpha-1,3-mannosyltransferase)
- ALG9 (dolichyl-P-Man:Man(6)GlcNAc(2)-PP-dolichol alpha-1,2-mannosyltransferase)
- ANP1 (Anp1p)
- HOC1 (alpha-1,6-mannosyltransferase)
- KTR6 (putative mannosyltransferase)
- MNL2 (putative mannosidase MNL2)
- MNN1 (alpha-1,3-mannosyltransferase MNN1)
- MNN10 (alpha-1,6-mannosyltransferase)
- MNN11 (alpha-1,6-mannosyltransferase)
- MNN2 (alpha-1,2-mannosyltransferase MNN2)
- MNN5 (alpha-1,2-mannosyltransferase MNN5)
- MNN9 (mannosyltransferase complex subunit MNN9)
- MNS1 (mannosyl-oligosaccharide 1,2-alpha-mannosidase)
- OCH1 (initiation-specific alpha-1,6-mannosyltransferase)
- OST1 (dolichyl-diphosphooligosaccharide--protein glycotransferase subunit OST1)
- OST2 (dolichyl-diphosphooligosaccharide-protein glycotransferase)
- OST3 (dolichyl-diphosphooligosaccharide--protein glycotransferase OST3)
- OST4 (olichyl-diphosphooligosaccharide--protein glycotransferase OST4)
- OST5 (dolichyl-diphosphooligosaccharide--protein glycotransferase subunit)
- OST6 (dolichyl-diphosphooligosaccharide--protein glycotransferase)
- STT3 (dolichyl-diphosphooligosaccharide--protein glycosyltransferase subunit STT3)
- SWP1 (dolichyl-diphosphooligosaccharide-protein glycotransferase)
- VAN1 (Van1p)
- WBP1 (dolichyl-diphosphooligosaccharide-protein glycotransferase)
